Gene list: CANDESARTAN CILEXETIL
Species: Homo sapiens
Database: Harmonizome dataset DGIdb Drug Targets 2026
Description: A biphenyl that has formula C33H34N6O6. (Chemical Entities of Biological Interest Ontology, CHEBI_3348)
Link: https://dgidb.org/results?searchType=drug&searchTerms=CANDESARTAN CILEXETIL
Set type: drug
Association: protein-drug associations by data aggregation and curation
Measurement: association by data aggregation

Genes (14):
SULT1C3 PLEKHJ1 GPR83 SH2B3 DOT1L KCNK3 CYP11B2 EDN1 AGTR1 KAT2A USP1 VDR CYP3A4 AR
